# amlexanox

Organism: Homo sapiens
Source: DSigDB
Evidence: ChEMBL activity

Targets (4):
- GAA (alpha glucosidase): Potency 35481.3 nM
- NPC1 (NPC intracellular cholesterol transporter 1): Potency 316.2 nM
- PKM (pyruvate kinase M1/2): Potency 14125.4 nM
- RAB9A (RAB9A, member RAS oncogene family): Potency 501.2 nM
